abnormal interlobular bile duct morphology
Mus musculus, Mouse Genome Informatics, Mammalian Phenotype annotations of single-gene genotypes

any structural anomaly of the canals that carry bile in the liver between the intralobular ducts and the biliary ductules; interlobular bile ducts are part of the interlobular portal triad

Identifier: MP:0009500
Synonyms: abnormal interlobular ductule morphology
Parent terms: is a abnormal portal triad morphology; is a abnormal intrahepatic bile duct morphology

Genes whose perturbation gives this phenotype (1):
- Lztfl1 (leucine zipper transcription factor-like 1): Lztfl1<tm1.3Zpl>/Lztfl1<tm1.3Zpl> PMID:30423168
